Organism: Homo sapiens
Source: ChEA3 tissue library, adipose
Content: genes co-expressed with the factor in samples of this tissue

Co-expressed genes (300):
SAG, SFI1, RP11-44M6.3, KCNMB1, BTBD7P1, GPR157, GEMIN6, GDPGP1, ZNF506, KCNJ15, MIR9-1HG, SLC15A1, TNFRSF13C, RIC3, EFCAB11, RAD54L2, WDR31, CEP43, PARD6B, ZNF26, HINFP, ZSWIM1, PPIAL4G, ZNF70, CDKL5,
RP11-38O23.4, TRIM72, KIR3DX1, LRRC69, MYO15A, PXMP4, ZBTB8A, CHST12, CDH7, CACNA1D, PDZD7, SYT12, RPS6KA5, KAT7, NPFFR1, SLC25A45, PGBD4, GRIN2B, SNX22, PLEKHA3, GCNT3, AFMID, TIMM50, ATP1B2, ZNF268,
MOGAT3, VRK3, MARVELD3, CCR4, MS4A10, ZNF652, ZNF527, SLC52A1, ZBTB20, MGAT4C, SCIN, INTS6, ACSF3, ALG14, CNNM2, AP4S1, TMEM266, AFG2A, TTC7B, KIN, STK31, STRIP2, ATP6V0A2, CNR2, SHOX,
METTL21A, LIPG, SCN3B, HNRNPA1P54, MMS22L, SRCIN1, ZNF568, ZNF333, SPATA17, PRRG3, TMEM105, SLITRK5, RP11-217O12.1, ZNF891, BTBD9, LRAT, RP11-229P13.2, ZNF546, LLNLF-187D8.1, RIPPLY3, AC012454.4, NUDT6, RBM41, RAD51C, PIGX,
FBXO48, PPIL6, FAM110D, NCALD, NAALADL2, KLHL33, RP11-15G8.1, SYCP3, SRGAP1, CEP41, PRKN, ZNF66, ASB3, RP11-270M14.1, DNASE1, ZNF483, TMEM41A, PCDHB1, ZBTB25, MORN3, METTL2A, ZNF562, SPECC1, CTD-2521M24.4, MMACHC,
ZNF286B, TNRC6B, ERCC4, CCNB3P1, LRRC74B, PCDHB9, RP4-569D19.5, HLA-DQA1, FANCD2, CD47, RBM23, ZNF578, MARVELD2, KCNJ3, LRRC37A, DNMT3A, CACNA1A, ZNF100, GPATCH2, PAK3, ZNF284, IBA57, RND2, TTLL5, ZNF570,
PCSK6, TRMT9B, SLC26A4, CDKL1, SNRPD1, PRRT2, GINS4, AP1M1, XKR4, SLC1A6, MYH7B, EMX2, NHLRC2, HEPACAM, CFAP157, ICA1L, ZNF280B, FAM234B, PIGR, RPS2P45, SCYL3, CELF5, KIAA1210, DCLRE1C, USP8,
ATXN7, LRRC4C, RP11-93O17.2, ACVR2B, CELF4, CEP97, ZNF426, RBM22P2, TMEM239, SUZ12P1, LANCL3, SKIDA1, AC091493.1, RSRC1, PIAS2, SPATA4, MIMS1, ZNF414, TRIM38, BCDIN3D, RPL3L, RP11-43P5.1, RP11-473P24.2, C16orf54, U2AF1L4,
GPR35, ELAVL3, UBTFL9, RPS6KA6, CYP1A2, PCNX2, CTD-2062F14.2, SHC4, GJD2, RP5-994D16.11, CD3G, MYO9A, SLX4IP, RPGRIP1, CA14, GSTO2, RP11-628J14.1, EFNA5, GBP1P1, SDC3, GPR85, MYO3B, TRIM59, OPA3, RPS3AP46,
DPP6, CYCSP35, FGF18, TOX4, PPM1N, ZC3H8, CPNE5, SAMD12, HACE1, HMGN1P14, AC000367.1, TBC1D7, SLC60A2P1, CNKSR2, SLC30A7, EFR3B, APOBEC3D, KSR2, BEND2, RNASEH2B, ORC6, ASB15, LCLAT1, RP11-334E6.2, RAD52,
RGS9, FGF8, GRM3, MKRN9P, SHISA2, HNF1B, MIA2, PDZD8, SLC18A1, RP1-296G17.3, SLC25A48, ANK3, WNT3, MIR1915HG, RP11-350G24.2, MPZL3, MTO1, TBR1, ANKS1B, PTCH1, SPIB, ASAP1, B3GAT2, GRIN2A, HIVEP3,
CDC42SE1, SENP2, SLC41A2, PTGIR, STXBP4, KCNMB4, RP11-480O10.2, RBFOX3, RP11-354K4.1, CPEB1, CTD-2369P2.10, TIAL1, ZNG1E, SYT5, RP11-617J18.1, NT5DC3, PCDH15, SHROOM1, SERAC1, PRDM1, CEBPZOS, MYOG, RP1-34L19.1, CCNI2, AICDA

Transcription factor: ZBTB8B (zinc finger and BTB domain containing 8B)
